Lymphocyte, Brain
Homo sapiens, CellMarker 2.0

Cell Ontology: CL:0000542
Papers: Single-Cell RNA Sequencing of Childhood Ependymoma Reveals Neoplastic Cell Subpopulations That Impact Molecular Classification and Etiology. Cell reports 2020 (PMID 32783945) | Single-Cell Analyses Identify Brain Mural Cells Expressing CD19 as Potential Off-Tumor Targets for CAR-T Immunotherapies. Cell 2020 (PMID 32961131) | Distinct amyloid-β and tau-associated microglia profiles in Alzheimer's disease. Acta neuropathologica 2021 (PMID 33609158) | Single-nucleus transcriptome analysis of human brain immune response in patients with severe COVID-19. Genome medicine 2021 (PMID 34281603)
Tissue: Brain
Condition: normal

Marker genes (11):
- CD3: experiment (PMID 32961131)
- CD3E (CD3 epsilon subunit of T-cell receptor complex): experiment (PMID 32783945)
- CD7 (CD7 molecule): experiment (PMID 32961131)
- CD96 (CD96 molecule): experiment (PMID 34281603)
- GZMA (granzyme A): experiment (PMID 32783945)
- IL2RG (interleukin 2 receptor subunit gamma): experiment (PMID 32961131)
- IL32 (interleukin 32): experiment (PMID 32783945)
- IL7R (interleukin 7 receptor): experiment (PMID 33609158)
- LCK (LCK proto-oncogene, Src family tyrosine kinase): experiment (PMID 32783945)
- MS4A1 (membrane spanning 4-domains A1): experiment (PMID 33609158)
- PTPRC (protein tyrosine phosphatase receptor type C): reported as CD45; experiment (PMID 32961131)
